Organism: Caenorhabditis elegans
Source: WormEnrichr library GO Molecular Function AutoRIF
Set type: genes linked to the term through PubMed papers that mention both

Genes (19):
- ced-1 (Cell death abnormality protein 1)
- ced-6 (Cell death protein 6)
- dkf-1 (Serine/threonine-protein kinase dkf-1)
- dyn-1 (Dynamin)
- epg-7 (Autophagy-related protein 11 C-terminal domain-containing protein)
- hlh-30 (Helix-loop-helix protein 30)
- ins-18 (INSulin related)
- let-363 (Target of rapamycin homolog)
- lgg-1 (Protein lgg-1)
- mtm-1 (Phosphatidylinositol-3,5-bisphosphate 3-phosphatase mtm-1)
- mtm-6 (Phosphatidylinositol-3,5-bisphosphate 3-phosphatase MTMR6;phosphatidylinositol-3,5-bisphosphate 3-phosphatase)
- mtm-9 (Myotubularin-related protein 9)
- pdr-1 (E3 ubiquitin-protein ligase parkin;RBR-type E3 ubiquitin transferase;Ubiquitin-like domain-containing protein)
- piki-1 (Phosphatidylinositol 3-kinase piki-1)
- rab-5 (small monomeric GTPase)
- rab-7 (Ras-related protein Rab-7a)
- tbc-2 (PH domain-containing protein)
- unc-108 (Ras-related protein Rab-2)
- vps-34 (Phosphatidylinositol 3-kinase catalytic subunit type 3)

Gene list: phosphatidylinositol-3-phosphate binding (GO:0032266)
